histone H3K23ac reader activity
Canis lupus familiaris, Gene Ontology annotations

A histone reader that recognizes a histone H3 acetylated at lysine 23.

Identifier: GO:0140118
Parent terms: is a histone H3 reader activity
Aspect: molecular function
Evidence codes: IEA electronic annotation

Genes annotated directly (1):
- TRIM24 (tripartite motif containing 24): enables, IEA
